Transcription factor: NAC012 (AT1G32770)
Organism: Arabidopsis thaliana
Source: AGRIS AtRegNet

Confirmed direct targets, activated (3):
AT1G66810 MYB46 scpl20

Confirmed direct targets, activated, PMID 18952777 (3):
- AtMYB103 (myb domain protein 103)
- KNAT7 (homeobox knotted-like protein)
- NAC010 (NAC domain containing protein 10)

Confirmed direct targets, activated, PMID 19808805 (1):
- MYB83 (myb domain protein 83)

Confirmed direct targets, activated, PMID 20935069 (20):
AT1G23460 AT1G70500 CSLB01 CSLB02 CTL2 GUS3 GUT2 IRX14-L MC8 MC9 NAC103 PARVUS RNS3 TUA2 UXS3 UXS6 XCP1 XCP2 XND1 XTH10

Confirmed direct targets, activated, PMID 21135241 (2):
NAC012, MYB32

Confirmed indirect targets, activated (1):
MYB52

Confirmed indirect targets, activated, PMID 18952777 (6):
MYB69, NAC073, MYB20, MYB43, MYB54, MYB42
